negative regulation of mitotic cell cycle
Danio rerio, Gene Ontology annotations

Any process that stops, prevents or reduces the rate or extent of progression through the mitotic cell cycle.

Identifier: GO:0045930
Synonyms: down regulation of progression through mitotic cell cycle; down-regulation of progression through mitotic cell cycle; downregulation of progression through mitotic cell cycle; negative regulation of mitotic cell cycle progression; negative regulation of progression through mitotic cell cycle
Parent terms: is a regulation of mitotic cell cycle; is a negative regulation of cell cycle
Regulates: negatively regulates mitotic cell cycle
Child terms with annotated genes: mitotic cell cycle checkpoint signaling (34); negative regulation of mitotic nuclear division (12); negative regulation of mitotic cell cycle phase transition (44)
Aspect: biological process
Evidence codes: IBA biological aspect of ancestor; IEA electronic annotation; IMP mutant phenotype; ISS sequence or structural similarity

Genes annotated directly (5):
- scrib (scribble planar cell polarity protein): involved in, ISS
- brinp3b (BMP/retinoic acid inducible neural specific 3b): involved in, IEA; IBA
- cbln5: acts upstream of or within, IMP PMID:18514183
- c1ql4l (complement component 1, q subcomponent-like 4 like): acts upstream of or within, IMP PMID:18514183
- brinp2 (BMP/retinoic acid inducible neural specific 2): involved in, IEA

Further genes annotated to more specific terms (49):
- abraxas1 (abraxas 1, BRCA1 A complex subunit)
- aurkb (aurora kinase B)
- aven (apoptosis and caspase activation inhibitor)
- babam1 (BRISC and BRCA1 A complex member 1)
- babam2 (BRISC and BRCA1 A complex member 2)
- bub1 (BUB1 mitotic checkpoint serine/threonine kinase)
- bub1ba (BUB1 mitotic checkpoint serine/threonine kinase Ba)
- bub1bb (BUB1 mitotic checkpoint serine/threonine kinase Bb)
- ccnd1 (cyclin D1)
- cdkn1ba (cyclin dependent kinase inhibitor 1Ba)
- chek1 (checkpoint kinase 1)
- chek2 (checkpoint kinase 2)
- chfr (checkpoint with forkhead and ring finger domains, E3 ubiquitin protein ligase)
- chmp4bb (charged multivesicular body protein 4Bb)
- dlg1a (discs large MAGUK scaffold protein 1a)
- dlg1b (discs large MAGUK scaffold protein 1b)
- dtl (denticleless E3 ubiquitin protein ligase adapter)
- e2f7 (E2F transcription factor 7)
- fbxo5 (F-box protein 5)
- gpr132a (G protein-coupled receptor 132a)
- gpr132b (G protein-coupled receptor 132b)
- haspin (histone H3 associated protein kinase)
- ints3 (integrator complex subunit 3)
- kank2 (KN motif and ankyrin repeat domains 2)
- kntc1 (kinetochore associated 1)
- miip (migration and invasion inhibitory protein)
- mre11a (MRE11 homolog A, double strand break repair nuclease)
- mrnip (MRN complex interacting protein)
- mus81 (MUS81 structure-specific endonuclease subunit)
- myo16 (myosin XVI)
- nabp1a (nucleic acid binding protein 1a)
- nabp2 (nucleic acid binding protein 2)
- nbn (nibrin)
- nme6 (NME/NM23 nucleoside diphosphate kinase 6)
- pdik1l (PDLIM1 interacting kinase 1 like)
- rad17 (RAD17 checkpoint clamp loader component)
- rad9a (RAD9 checkpoint clamp component A)
- spdl1 (spindle apparatus coiled-coil protein 1)
- tex14 (testis expressed 14, intercellular bridge forming factor)
- ticrr (TopBP1-interacting, checkpoint, and replication regulator)
- tipin (timeless interacting protein)
- topbp1 (DNA topoisomerase II binding protein 1)
- ttk (ttk protein kinase)
- waca (WW domain containing adaptor with coiled-coil a)
- wee1 (WEE1 G2 checkpoint kinase)
- znf207a (zinc finger protein 207, a)
- znf207b (zinc finger protein 207, b)
- znf830 (zinc finger protein 830)
- zwilch (zwilch kinetochore protein)
